# TFAP2A (transcription factor AP-2 alpha) (part 2 of 2)

Organism: Homo sapiens
Source: TFLink, small-scale evidence

Targets, continued:
- KIT: chromatin immunoprecipitation assay, inferred by curator [GTRD, TRED, TRRUST]; PMID 20805990, 17202159, 29087512, 27924024
- MMP9: chromatin immunoprecipitation assay, inferred by curator [GTRD, TRRUST]; PMID 17224907, 29087512, 27924024
- LHCGR: inferred by curator [TRED]; PMID 17202159
- EXOC3: chromatin immunoprecipitation assay, inferred by curator [GTRD, TRED]; PMID 27924024, 17202159
- HRH1: chromatin immunoprecipitation assay, inferred by curator [GTRD, TRED]; PMID 27924024, 17202159
- TGFA: chromatin immunoprecipitation assay, inferred by curator [GTRD, ReMap, TRED]; PMID 29126285, 27924024, 17202159
- PPP4C: chromatin immunoprecipitation assay, inferred by curator [GTRD, TRED]; PMID 27924024, 17202159
- L1CAM: chromatin immunoprecipitation assay, inferred by curator [GTRD, ReMap, TRED, TRRUST]; PMID 29126285, 12077189, 27924024, 17202159, 29087512
- CRYAB: chromatin immunoprecipitation assay, inferred by curator [GTRD, TRRUST]; PMID 21556774, 29087512, 27924024
- MTHFR: chromatin immunoprecipitation assay, inferred by curator [GTRD, TRED]; PMID 27924024, 17202159
- ME2: chromatin immunoprecipitation assay, inferred by curator [GTRD, TRED]; PMID 27924024, 17202159
- SLC13A4: inferred by curator [TRED]; PMID 17202159
- NPY1R (neuropeptide Y receptor Y1): chromatin immunoprecipitation assay, inferred by curator [GTRD, ReMap, TRED]; PMID 29126285, 27924024, 17202159
- NOL3: chromatin immunoprecipitation assay, inferred by curator [GTRD, TRED]; PMID 27924024, 17202159
- C1QTNF1: chromatin immunoprecipitation assay, inferred by curator [GTRD, ReMap, TRED]; PMID 29126285, 27924024, 17202159
- EGFR: chromatin immunoprecipitation assay, inferred by curator [GTRD, TRED, TRRUST]; PMID 17202159, 29087512, 8621697, 27924024
- PIM1: chromatin immunoprecipitation assay, inferred by curator [GTRD, ReMap, TRED]; PMID 29126285, 27924024, 17202159
- JUN: chromatin immunoprecipitation assay, inferred by curator [FANTOM4_via_DoRothEA, GTRD]; PMID 27924024, 3142689, 20211142
- ACSL3 (acyl-CoA synthetase long chain family member 3): chromatin immunoprecipitation assay, inferred by curator [GTRD, ReMap, TRED]; PMID 29126285, 27924024, 17202159
- BST1: chromatin immunoprecipitation assay, inferred by curator [GTRD, TRED]; PMID 27924024, 17202159
- FLII: chromatin immunoprecipitation assay, inferred by curator [GTRD, ReMap, TRED]; PMID 29126285, 27924024, 17202159
- MBTPS1: chromatin immunoprecipitation assay, inferred by curator [GTRD, TRED]; PMID 27924024, 17202159
- NRG2: chromatin immunoprecipitation assay, inferred by curator [GTRD, TRED]; PMID 27924024, 17202159
- VEGFC: chromatin immunoprecipitation assay, inferred by curator [GTRD, TRED]; PMID 27924024, 17202159
- ARSB: inferred by curator [TRED]; PMID 17202159
- COL6A2: chromatin immunoprecipitation assay, inferred by curator [GTRD, ReMap, TRED]; PMID 29126285, 27924024, 17202159
- CCL3: inferred by curator [TRED]; PMID 17202159
- HEXB: chromatin immunoprecipitation assay, inferred by curator [GTRD, TRED]; PMID 27924024, 17202159
- GNRHR: inferred by curator [TRED]; PMID 17202159
- DDX5: chromatin immunoprecipitation assay, inferred by curator [GTRD, TRED]; PMID 27924024, 17202159
- MMP2 (matrix metallopeptidase 2): chromatin immunoprecipitation assay, electrophoretic mobility shift assay, inferred by curator [GTRD, HTRI, TRED, TRRUST]; PMID 10589685, 19939245, 10506168, 29087512, 27924024, 19853299 and 3 more
- AGA: chromatin immunoprecipitation assay, inferred by curator [GTRD, ReMap, TRED]; PMID 29126285, 27924024, 17202159
- HSPA1A: chromatin immunoprecipitation assay, inferred by curator [GTRD, TRED]; PMID 27924024, 17202159
- LRP8: chromatin immunoprecipitation assay, inferred by curator [GTRD, TRED]; PMID 27924024, 17202159
- IMPA2: chromatin immunoprecipitation assay, inferred by curator [GTRD, TRED]; PMID 27924024, 17202159
- MICA: inferred by curator [TRED]; PMID 17202159
- HSPB1 (heat shock protein family B (small) member 1): chromatin immunoprecipitation assay, inferred by curator [ReMap, TRED]; PMID 29126285, 17202159
- PLA2G4A (phospholipase A2 group IVA): inferred by curator [TRED]; PMID 17202159
- TGFB3: chromatin immunoprecipitation assay, inferred by curator [GTRD, TRED]; PMID 27924024, 17202159
- CALB2: chromatin immunoprecipitation assay, inferred by curator [ReMap, TRED]; PMID 29126285, 17202159
- POLD2: chromatin immunoprecipitation assay, inferred by curator [GTRD, TRED, TRRUST]; PMID 17202159, 29087512, 10978529, 27924024
- CGB3;CGB5;CGB8: inferred by curator [TRRUST]; PMID 10648798, 29087512
- TSHR: chromatin immunoprecipitation assay, inferred by curator [GTRD, ReMap, TRED]; PMID 29126285, 27924024, 17202159
- POLD1 (DNA polymerase delta 1, catalytic subunit): chromatin immunoprecipitation assay, inferred by curator [GTRD, ReMap, TRED]; PMID 29126285, 27924024, 17202159
- SRMS: chromatin immunoprecipitation assay, inferred by curator [GTRD, TRED]; PMID 27924024, 17202159
- AMPH: inferred by curator [TRED]; PMID 17202159
- CSH2: electrophoretic mobility shift assay [HTRI]; PMID 22900683, 10715552
- MTRR: chromatin immunoprecipitation assay, inferred by curator [GTRD, TRED]; PMID 27924024, 17202159
- ETS1: chromatin immunoprecipitation assay, inferred by curator [GTRD, TRED, TRRUST]; PMID 12843180, 27924024, 1945412, 17202159, 29087512
- IL4: inferred by curator [TRED]; PMID 17202159
- GUSB: chromatin immunoprecipitation assay, inferred by curator [GTRD, ReMap, TRED, TRRUST]; PMID 29126285, 27924024, 15526106, 17202159, 29087512
- TPH1: inferred by curator [TRED]; PMID 17202159
- FGFR3: chromatin immunoprecipitation assay, inferred by curator [GTRD, ReMap, TRED]; PMID 29126285, 27924024, 17202159
- RECQL4: chromatin immunoprecipitation assay, inferred by curator [GTRD, ReMap, TRED]; PMID 29126285, 27924024, 17202159
- HOXA2: chromatin immunoprecipitation assay, inferred by curator [GTRD, TRED]; PMID 27924024, 17202159
- CBS: inferred by curator [TRED]; PMID 17202159
- FMR1: chromatin immunoprecipitation assay, electrophoretic mobility shift assay, inferred by curator [FANTOM4_via_DoRothEA, HTRI]; PMID 16886907, 15930016, 22900683, 20211142
- GLUD1: chromatin immunoprecipitation assay, inferred by curator [GTRD, ReMap, TRED]; PMID 29126285, 27924024, 17202159
- CGA: inferred by curator [TRED, TRRUST]; PMID 17202159, 10648798, 29087512
- HSPA8: chromatin immunoprecipitation assay, inferred by curator [GTRD, TRED]; PMID 27924024, 17202159
- SNAP91: chromatin immunoprecipitation assay, inferred by curator [GTRD, TRED, TRRUST]; PMID 17202159, 14532018, 29087512, 27924024
- TK1: chromatin immunoprecipitation assay, inferred by curator [GTRD, ReMap, TRED]; PMID 29126285, 27924024, 17202159
- COL1A1: inferred by curator [TRRUST]; PMID 10775443, 29087512
- CHRNA7: chromatin immunoprecipitation assay, inferred by curator [GTRD, TRED]; PMID 27924024, 17202159
- FZR1: chromatin immunoprecipitation assay, inferred by curator [GTRD, ReMap, TRRUST]; PMID 17224907, 29087512, 29126285, 27924024
- DSG2: chromatin immunoprecipitation assay, inferred by curator [GTRD, ReMap, TRED]; PMID 29126285, 27924024, 17202159
- HEXA (hexosaminidase subunit alpha): chromatin immunoprecipitation assay, inferred by curator [GTRD, TRED]; PMID 27924024, 17202159
- UBTF: chromatin immunoprecipitation assay, inferred by curator [GTRD, ReMap, TRED]; PMID 29126285, 27924024, 17202159
- MAN2B1 (mannosidase alpha class 2B member 1): chromatin immunoprecipitation assay, inferred by curator [GTRD, ReMap, TRED]; PMID 29126285, 27924024, 17202159
- NF1 (neurofibromin 1): chromatin immunoprecipitation assay, inferred by curator [GTRD, ReMap, TRED]; PMID 29126285, 27924024, 17202159
- SHMT2: chromatin immunoprecipitation assay, inferred by curator [GTRD, TRED]; PMID 27924024, 17202159
- ATP1A1: chromatin immunoprecipitation assay, inferred by curator [GTRD, TRED]; PMID 27924024, 17202159
- MAPT: chromatin immunoprecipitation assay, inferred by curator [GTRD, TRED]; PMID 27924024, 17202159
- RGL3: chromatin immunoprecipitation assay, inferred by curator [GTRD, ReMap, TRED]; PMID 29126285, 27924024, 17202159
- BSG: chromatin immunoprecipitation assay, inferred by curator [GTRD, ReMap, TRED]; PMID 29126285, 27924024, 17202159
- B4GALT5: chromatin immunoprecipitation assay, inferred by curator [ReMap, TRED]; PMID 29126285, 17202159
- HFE: inferred by curator [TRED]; PMID 17202159
- EGR1 (early growth response 1): chromatin immunoprecipitation assay, inferred by curator [GTRD, TRED]; PMID 27924024, 17202159
- PPL: chromatin immunoprecipitation assay, inferred by curator [GTRD, TRED]; PMID 27924024, 17202159
- ADRA1A: chromatin immunoprecipitation assay, inferred by curator [GTRD, TRED, TRRUST]; PMID 17202159, 29087512, 27924024, 10520459
- CD22 (CD22 molecule): chromatin immunoprecipitation assay, inferred by curator [GTRD, ReMap, TRED]; PMID 29126285, 27924024, 17202159
- IL13: chromatin immunoprecipitation assay, inferred by curator [GTRD, TRED]; PMID 27924024, 17202159
- CFTR: inferred by curator [TRED, TRRUST]; PMID 17202159, 29087512, 10652362
- KLF12 (KLF transcription factor 12): inferred by curator [TRRUST]; PMID 11373277, 9858544, 29087512, 10704285
- KRT5: chromatin immunoprecipitation assay, inferred by curator [GTRD, TRED, TRRUST]; PMID 17202159, 29087512, 12024040, 27924024
- PDE5A: chromatin immunoprecipitation assay, inferred by curator [GTRD, ReMap, TRED]; PMID 29126285, 27924024, 17202159
- ABCB1: chromatin immunoprecipitation assay, inferred by curator [GTRD, TRED]; PMID 27924024, 17202159
- SERPINE1 (serpin family E member 1): chromatin immunoprecipitation assay, electrophoretic mobility shift assay, inferred by curator [GTRD, HTRI, ReMap, TRED]; PMID 29126285, 27924024, 17202159, 22900683, 8342330
- CYP3A4: inferred by curator [TRED]; PMID 17202159
- PRKCB: chromatin immunoprecipitation assay, inferred by curator [GTRD, TRED]; PMID 27924024, 17202159
- AQP2 (aquaporin 2): chromatin immunoprecipitation assay, inferred by curator [GTRD, TRED]; PMID 27924024, 17202159
- CA9 (carbonic anhydrase 9): chromatin immunoprecipitation assay, inferred by curator [GTRD, TRED]; PMID 27924024, 17202159
- CSH1: electrophoretic mobility shift assay, inferred by curator [HTRI, TRRUST]; PMID 29087512, 22900683, 10715552
- TNF: inferred by curator [TRED]; PMID 17202159
- KISS1: inferred by curator [TRRUST]; PMID 16260418, 29087512
- ENG: chromatin immunoprecipitation assay, inferred by curator [GTRD, TRED]; PMID 27924024, 17202159
- SOD2: chromatin immunoprecipitation assay, inferred by curator [GTRD, TRRUST]; PMID 29087512, 27924024, 23500038
- ADRA1D: chromatin immunoprecipitation assay, inferred by curator [GTRD, TRED, TRRUST]; PMID 17202159, 29087512, 27924024, 10520459
- CTNNB1: chromatin immunoprecipitation assay, inferred by curator [GTRD, TRED]; PMID 27924024, 17202159
- ATP10A: inferred by curator [TRED]; PMID 17202159
- NRGN: chromatin immunoprecipitation assay, inferred by curator [GTRD, TRED]; PMID 27924024, 17202159
- LAMB1: chromatin immunoprecipitation assay, inferred by curator [GTRD, TRED]; PMID 27924024, 17202159
- ALOX15: chromatin immunoprecipitation assay, inferred by curator [GTRD, TRED]; PMID 27924024, 17202159
- GCLC: chromatin immunoprecipitation assay, inferred by curator [GTRD, TRED]; PMID 27924024, 17202159
- NOS3: chromatin immunoprecipitation assay, inferred by curator [GTRD, TRED]; PMID 27924024, 17202159
- CDH17: inferred by curator [TRED]; PMID 17202159
- HRAS: chromatin immunoprecipitation assay, inferred by curator [GTRD, TRED]; PMID 27924024, 17202159
- HK2: chromatin immunoprecipitation assay, inferred by curator [GTRD, ReMap, TRED]; PMID 29126285, 27924024, 17202159
- ADRA2B: chromatin immunoprecipitation assay, inferred by curator [ReMap, TRED, TRRUST]; PMID 17202159, 29087512, 29126285, 15037199
- TOP1: chromatin immunoprecipitation assay, inferred by curator [GTRD, ReMap, TRED]; PMID 29126285, 27924024, 17202159
- UBE2L3: inferred by curator [TRED]; PMID 17202159
- IGF1R: chromatin immunoprecipitation assay, inferred by curator [GTRD, ReMap, TRED]; PMID 29126285, 27924024, 17202159
- HOOK2: chromatin immunoprecipitation assay, inferred by curator [GTRD, TRED]; PMID 27924024, 17202159
- MMP7: inferred by curator [TRED]; PMID 17202159
- TALDO1: chromatin immunoprecipitation assay, inferred by curator [GTRD, ReMap, TRED]; PMID 29126285, 27924024, 17202159
- IL13RA2: inferred by curator [TRED]; PMID 17202159
- CLN5 (CLN5 lysosomal BMP synthase): chromatin immunoprecipitation assay, inferred by curator [GTRD, TRED]; PMID 27924024, 17202159
- SLPI: chromatin immunoprecipitation assay, inferred by curator [GTRD, TRED]; PMID 27924024, 17202159
- CHRNA3: inferred by curator [TRED]; PMID 17202159
- TP73: chromatin immunoprecipitation assay, inferred by curator [GTRD, ReMap, TRED]; PMID 29126285, 27924024, 17202159
- MPG: chromatin immunoprecipitation assay, inferred by curator [GTRD, TRED, TRRUST]; PMID 17202159, 10563836, 29087512, 27924024
- F3: chromatin immunoprecipitation assay, inferred by curator [GTRD, TRED]; PMID 27924024, 17202159
- GAA: chromatin immunoprecipitation assay, inferred by curator [GTRD, ReMap, TRED]; PMID 29126285, 27924024, 17202159
- SDC4: chromatin immunoprecipitation assay, inferred by curator [GTRD, ReMap, TRED]; PMID 29126285, 27924024, 17202159
- SYN2: chromatin immunoprecipitation assay, inferred by curator [GTRD, TRED]; PMID 27924024, 17202159
- SRC: chromatin immunoprecipitation assay, inferred by curator [GTRD, TRED]; PMID 27924024, 17202159
- ATP6V1B2: chromatin immunoprecipitation assay, inferred by curator [GTRD, ReMap, TRED]; PMID 29126285, 27924024, 17202159
- TBXAS1 (thromboxane A synthase 1): chromatin immunoprecipitation assay, inferred by curator [GTRD, TRED]; PMID 27924024, 17202159
- TFAP2A: chromatin immunoprecipitation assay, inferred by curator [GTRD, ORegAnno, PAZAR, TRED]; PMID 17202159, 18971253, 27924024, 26578589
- NNAT (neuronatin): inferred by curator [TRED]; PMID 17202159
- ALDH3A2 (aldehyde dehydrogenase 3 family member A2): chromatin immunoprecipitation assay, inferred by curator [GTRD, TRED]; PMID 27924024, 17202159
- NUCLEOLIN: chromatin immunoprecipitation assay, inferred by curator [GTRD, TRED]; PMID 27924024, 17202159
- GDNF: chromatin immunoprecipitation assay, inferred by curator [GTRD, TRED]; PMID 27924024, 17202159
- NTRK1: chromatin immunoprecipitation assay, inferred by curator [GTRD, TRED]; PMID 27924024, 17202159
- CYP11A1: chromatin immunoprecipitation assay, inferred by curator [GTRD, TRED, TRRUST]; PMID 17202159, 29087512, 27924024, 10446912
- ECM1: inferred by curator [TRRUST]; PMID 17187826, 29087512
- HSPA1B: chromatin immunoprecipitation assay, inferred by curator [GTRD, TRED]; PMID 27924024, 17202159
- SMPD1: chromatin immunoprecipitation assay, electrophoretic mobility shift assay, inferred by curator [GTRD, HTRI, ReMap, TRED]; PMID 29126285, 27924024, 10224156, 17202159, 22900683
- PLAUR: chromatin immunoprecipitation assay, electrophoretic mobility shift assay, inferred by curator [GTRD, HTRI, TRED, TRRUST]; PMID 17317820, 27924024, 17202159, 29087512, 22900683
- PTGS2: chromatin immunoprecipitation assay, inferred by curator [GTRD, ReMap, TRED, TRRUST]; PMID 29126285, 16423197, 27924024, 17202159, 29087512
- GYG1: chromatin immunoprecipitation assay, inferred by curator [GTRD, ReMap, TRED]; PMID 29126285, 27924024, 17202159
- CDKN1A: inferred by curator [TRED, TRRUST]; PMID 21084835, 20805990, 18955504, 17202159, 29087512, 11420667
- TCN2: inferred by curator [TRED]; PMID 17202159
- NQO1: chromatin immunoprecipitation assay, inferred by curator [GTRD, ReMap, TRED]; PMID 29126285, 27924024, 17202159
- SULT1E1: inferred by curator [TRRUST]; PMID 17187826, 29087512
- ODC1: chromatin immunoprecipitation assay, inferred by curator [GTRD, ReMap, TRED]; PMID 29126285, 27924024, 17202159
- PDHA1 (pyruvate dehydrogenase E1 subunit alpha 1): chromatin immunoprecipitation assay, inferred by curator [GTRD, ReMap, TRED]; PMID 29126285, 27924024, 17202159
- CELSR1: chromatin immunoprecipitation assay, inferred by curator [GTRD, ReMap, TRED]; PMID 29126285, 27924024, 17202159
- SLC6A4 (solute carrier family 6 member 4): chromatin immunoprecipitation assay, inferred by curator [GTRD, TRED, TRRUST]; PMID 17202159, 11483245, 29087512, 27924024
- OAT: chromatin immunoprecipitation assay, inferred by curator [GTRD, ReMap, TRED, TRRUST]; PMID 29126285, 27924024, 17202159, 29087512, 2373169
- ALPG: chromatin immunoprecipitation assay, inferred by curator [GTRD, TRED]; PMID 27924024, 17202159
- THPO: inferred by curator [TRED]; PMID 17202159
- ITPR1: chromatin immunoprecipitation assay, inferred by curator [GTRD, ReMap, TRED]; PMID 29126285, 27924024, 17202159
- MCAM: chromatin immunoprecipitation assay, inferred by curator [GTRD, TRRUST]; PMID 20805990, 29087512, 27924024
- CRABP2: chromatin immunoprecipitation assay, inferred by curator [GTRD, TRED, TRRUST]; PMID 17187826, 17202159, 29087512, 27924024
- IGF2: chromatin immunoprecipitation assay, inferred by curator [GTRD, TRED]; PMID 27924024, 17202159
- PSG1: inferred by curator [TRED]; PMID 17202159
- CCL17: inferred by curator [TRED]; PMID 17202159
- SCNN1G: chromatin immunoprecipitation assay, inferred by curator [GTRD, ReMap, TRED]; PMID 29126285, 27924024, 17202159
- NR3C2: chromatin immunoprecipitation assay, inferred by curator [GTRD, TRED]; PMID 27924024, 17202159
- VEGFB: chromatin immunoprecipitation assay, inferred by curator [GTRD, ReMap, TRED]; PMID 29126285, 27924024, 17202159
- IFNG: inferred by curator [TRED]; PMID 17202159
- VIPR1: chromatin immunoprecipitation assay, inferred by curator [GTRD, TRED]; PMID 27924024, 17202159
- JUP: chromatin immunoprecipitation assay, inferred by curator [GTRD, ReMap, TRED]; PMID 29126285, 27924024, 17202159
- TPO: inferred by curator [TRED]; PMID 17202159
- CTSD: chromatin immunoprecipitation assay, inferred by curator [GTRD, TRED]; PMID 27924024, 17202159
- HSD17B1: chromatin immunoprecipitation assay, inferred by curator [ReMap, TRED, TRRUST]; PMID 29126285, 10419022, 9231796, 17202159, 29087512
- ERBB2: chromatin immunoprecipitation assay, inferred by curator [GTRD, TFactS_via_DoRothea, TRED, TRRUST]; PMID 22761861, 10698518, 15870067, 27924024, 18218085, 17202159 and 2 more
